Organism: Homo sapiens
Source: DSigDB
Evidence: Therapeutic Target Database

Inhibitor (4):
- FBP1 (fructose-bisphosphatase 1)
- GRIN1 (glutamate ionotropic receptor NMDA type subunit 1)
- GRIN2A (glutamate ionotropic receptor NMDA type subunit 2A)
- GRIN2B (glutamate ionotropic receptor NMDA type subunit 2B)

Compound: 4,6-dichloro-1H-indole-2-carboxylic acid
